Organism: Homo sapiens
Source: Harmonizome dataset GeneRIF Biological Term Annotations
Set type: biological term
Association: gene-biological term associations from literature-supported statements describing functions of genes
Measurement: association by literature curation

Genes (7):
ACAT1, GHRL, GSS, MELK, SLC40A1, TBX21, TP53

Gene list: cope
coatomer protein complex, subunit epsilon. The product of this gene is an epsilon subunit of coatomer protein complex. Coatomer is a cytosolic protein complex that binds to dilysine motifs and reversibly associates with Golgi non-clathrin-coated vesicles. It is required for budding from Golgi membranes, and is essential for the retrograde Golgi-to-ER transport of dilysine-tagged proteins. Coatomer complex consists of at least the alpha, beta, beta', gamma, delta, epsilon and zeta subunits. Alternatively spliced transcript variants encoding different isoforms have been identified. [provided by RefSeq, Jul 2008] (NCBI Entrez Gene Database, 11316)
